Organism: Mus musculus
Source: Gene Ontology annotations
Aspect: biological process
Evidence codes: ISO sequence orthology

Genes annotated directly (1):
- Srgap2 (SLIT-ROBO Rho GTPase activating protein 2): involved in, ISO

GO term: lamellipodium assembly involved in ameboidal cell migration
Formation of a lamellipodium, a thin sheetlike extension of the surface of a migrating cell that contributes to the directed self propelled movement of a cell.
Identifier: GO:0003363
Parent terms: is a lamellipodium assembly; part of ameboidal-type cell migration
